Organism: Homo sapiens
Source: Alliance of Genome Resources disease annotations
Evidence codes: IEA electronic annotation

Associated genes (1):
- COPG1 (coat protein complex I subunit gamma 1): implicated via orthology, IEA based on Copg1 (Mmu)

Further genes annotated to more specific terms (72):
ADA, ADA2, AK2, ARPC1B, BACH2, BCL10, BCL11B, CARD11, CARMIL2, CD3D, CD40, CD40LG, CIITA, CORO1A, CTNNBL1, CTPS1, DCLRE1C, DOCK2, FERMT3, FOXN1, GINS1, HYOU1, ICOSLG, IKBKB, IKBKG,
IL2, IL21R, IL2RA, IL2RG, IL7, IL7R, IRF8, ITGB2, IVNS1ABP, JAK3, LCK, LIG4, MAGT1, MALT1, MAP3K14, MSN, MTHFD1, NCKAP1L, NHEJ1, ORAI1, PGM3, PIK3CD, PIK3R1, PNP, POLD1,
POLD3, PRKDC, PSMB10, PSMB7, PTPRC, RAC2, RAG1, RAG2, RASGRP1, RASGRP2, RELB, RFX5, RFXANK, RFXAP, STIM1, TAP1, TAP2, TAPBP, TFRC, TLR8, TNFRSF4, ZAP70

Disease: combined immunodeficiency
A primary immunodeficiency disease that involves multiple components of the immune system.
Identifier: DOID:0111962
Parent terms: is a primary immunodeficiency disease
Child terms with annotated genes: immunodeficiency 130 with HPV-related verrucosis (1); combined immunodeficiency and megaloblastic anemia with or without hyperhomocysteinemia (1); B cell and dendritic cell deficiency (1); T cell, B cell, and NK cell deficiency (5); monocyte, dendritic cell, and NK cell deficiency (1); immunodeficiency 41 (1); immunodeficiency 12 (1); immunodeficiency 55 (1); immunodeficiency 50 (1); immunodeficiency 33 (1); immunodeficiency 71 (1); immunodeficiency 72 (1); immunodeficiency 73b with defective neutrophil chemotaxis and lymphopenia (1); immunodeficiency 73c with defective neutrophil chemotaxis and hypogammaglobulinemia (1); immunodeficiency 73a with defective neutrophil chemotaxis and leukocytosis (1); combined cellular and humoral immune defects with granulomas (2); severe combined immunodeficiency (33); combined T cell and B cell immunodeficiency (26)
